positive regulation of thymocyte apoptotic process
Sus scrofa, Gene Ontology annotations

Any process that activates or increases the frequency, rate or extent of thymocyte death by apoptotic process.

Identifier: GO:0070245
Synonyms: up regulation of thymocyte apoptosis; up-regulation of thymocyte apoptosis; upregulation of thymocyte apoptosis
Parent terms: is a positive regulation of T cell apoptotic process; is a regulation of thymocyte apoptotic process
Regulates: positively regulates thymocyte apoptotic process
Aspect: biological process
Evidence codes: IEA electronic annotation

Genes annotated directly (2):
- BBC3 (BCL2 binding component 3): involved in, IEA
- ZC3H8 (zinc finger CCCH-type containing 8): involved in, IEA
